PHKG1
Homo sapiens, Harmonizome dataset Pathway Commons Protein-Protein Interactions

phosphorylase kinase, gamma 1 (muscle). This gene is a member of the Ser/Thr protein kinase family and encodes a protein with one protein kinase domain and two calmodulin-binding domains. This protein is the catalytic member of a 16 subunit protein kinase complex which contains equimolar ratios of 4 subunit types. The complex is a crucial glycogenolytic regulatory enzyme. This gene has two pseudogenes at chromosome 7q11.21 and one at chromosome 11p11.12. Multiple transcript variants encoding different isoforms have been found for this gene. [provided by RefSeq, May 2012] (NCBI Entrez Gene Database, 5260)

Link: http://www.ncbi.nlm.nih.gov/gene/5260
Set type: interacting protein
Association: protein-protein associations from low-throughput or high-throughput protein-protein interaction data
Measurement: association by data aggregation

Genes (11):
CALM1, CTRC, MAPT, PHKG2, PRKACA, PRKACB, PRKACG, PYGB, PYGL, PYGM, UBE3A
